# PMC9531837-pone.0269077.s012.xlsx-EWS-FLI1 Ratio 5 P Value 0 05-Gene Name FLI1

Organism: Homo sapiens
Source: Enrichr library Rummagene transcription factors
Set type: gene sets mined from supplementary tables of open-access papers
Resource: https://rummagene.com/

Genes (280):
ACACA, ACOT1, ACOT2, ACTL6A, AFF4, AHDC1, ALX4, ANKS3, ARID1A, ARID2, ARNT, ASF1A, ASXL2, ATF1, ATF7, ATF7IP, ATXN1, BAZ2B, BCKDK, BCL11B, BCL7C, BCL9, BCORL1, BEND3, BICRA,
BRD4, BUB1, BUB3, CBLL1, CBLL2, CBX1, CCAR1, CCNC, CCNK, CCNT2, CDC40, CDK13, CDK8, CDYL, CPSF1, CPSF2, CPSF4, CPSF6, CPSF7, CREB1, CREB5, CRTC2, CSTF2, CUX1, DIDO1,
DLX2, DNAAF5, DNAH10, DNTTIP1, DPF1, DPF3, DPY30, DR1, E2F3, E2F6, ERCC4, ESS2, ETV1, ETV6, FAM222B, FIP1L1, FLI1, FOS, FOSB, FOSL1, FOSL2, FOXJ3, FUBP1, GATAD2A, GMEB1,
GPATCH1, GRIPAP1, H1-1, HIPK2, HIVEP3, HMG20B, HOMEZ, HOXD13, HOXD8, HSF1, ICAM5, IKZF2, ING3, INO80, IRF2BP1, IRX4, ISL2, JUN, JUNB, JUND, KAT14, KDM1B, KDM4B, KHDC4, KHSRP,
KLF3, KLF5, KMT2E, KNOP1, KRT86, L3MBTL2, LDB2, LIN37, LIN52, LIN9, LMO4, LRIF1, MAFF, MAP4K2, MBD2, MBD4, MBD5, MEAF6, MED11, MED13L, MED19, MED22, MED25, MED30, MED4,
MED6, MIDEAS, MNT, MPND, MRPL49, MRPL50, MSANTD3, MTA1, MTA2, MX1, MX2, MYADM, N4BP2L2, NACC1, NFE2L1, NFIA, NFIB, NFIC, NKTR, NKX2-2, NKX2-5, NSD1, NUDT21, OTX1, PATZ1,
PAX6, PBRM1, PHC3, PHF10, PHF14, PHF21A, PIAS2, PIAS4, PITX2, POU2F1, PRDM2, PRPF40A, PRPF40B, PRRX2, PSMB5, RASIP1, RBM10, RBM12, RBM17, RBM20, RBM25, RBM26, RBM27, RBM33, RBM42,
RBPJ, RCOR2, REL, RFX5, RNF113A, RNF114, RNF170, RPS6KA5, SALL4, SAV1, SCAF1, SCAF11, SCAF4, SCAF8, SETD5, SF1, SF3A1, SF3A2, SF3A3, SF3B2, SF3B4, SIN3B, SIX4, SKIC3, SLC16A10,
SLC25A15, SLC35E1, SMARCA4, SMARCAL1, SMARCB1, SMARCC1, SMARCC2, SMARCD1, SMARCE1, SMN1, SMN2, SNRNP70, SNRPA, SNRPB2, SNRPC, SOX21, SRCAP, SS18L1, SSBP2, SSBP3, SSBP4, STAG1, STAU2, SUDS3, SUMO2,
TBC1D22B, TCERG1, TCF7L1, TCF7L2, TEAD1, TET1, TFAP2A, TFE3, TKFC, TLE3, TLE4, TOP3A, TOR1AIP2, TRAF3, TRERF1, TRIM33, USF2, USP54, UVSSA, VAX1, VEZF1, VPS26B, VPS72, WDR33, WIZ,
YAF2, YAP1, YLPM1, ZBTB10, ZBTB4, ZBTB9, ZC3H13, ZDHHC17, ZEB2, ZFC3H1, ZFPM2, ZKSCAN3, ZKSCAN4, ZMIZ1, ZMYM1, ZNF207, ZNF292, ZNF317, ZNF362, ZNF384, ZNF414, ZNF423, ZNF462, ZNF512B, ZNF541,
ZNF592, ZNF644, ZNF687, ZNF710, ZNF746

Study: PMC9531837
